# Cercopithecine betaherpesvirus 5 nuclear egress membrane protein (gene: UL50)

Organism: Homo sapiens
Source: Enrichr library Virus-Host PPI P-HIPSTer 2020
Set type: human proteins that interact, or are predicted to interact, with a virus or viral protein
Resource: http://phipster.org/

Genes (12):
B2M, ESR1, GRB2, HSP90AA1, SFN, SRC, STAT3, YWHAB, YWHAE, YWHAG, YWHAQ, YWHAZ
